Organism: Sus scrofa
Source: Gene Ontology annotations
Aspect: biological process
Evidence codes: IBA biological aspect of ancestor; IEA electronic annotation

Genes annotated directly (1):
- SBNO2 (strawberry notch homolog 2): involved in, IBA; IEA

Genes annotated directly: involved in, IEA (6):
- NFKB1 (nuclear factor kappa B subunit 1)
- PHB1 (prohibitin 1)
- PTGIS (prostaglandin I2 synthase)
- PTPRT (protein tyrosine phosphatase receptor type T)
- RELA (RELA proto-oncogene, NF-kB subunit)
- ST3GAL6 (ST3 beta-galactoside alpha-2,3-sialyltransferase 6)

Further genes annotated to more specific terms (12):
CEBPA, CTR9, FER, IL6, IL6R, IL6ST, JAK1, SMAD4, SRC, ST18, STAT3, YAP1

GO term: cellular response to interleukin-6
Any process that results in a change in state or activity of a cell (in terms of movement, secretion, enzyme production, gene expression, etc.) as a result of an interleukin-6 stimulus.
Identifier: GO:0071354
Synonyms: cellular response to IL-6
Parent terms: is a response to interleukin-6; is a cellular response to cytokine stimulus
Child terms with annotated genes: interleukin-6-mediated signaling pathway (12)
